Organism: Homo sapiens
Source: miEAA, miRWalk GO mature

microRNAs (34):
hsa-miR-520h, hsa-miR-130b-3p, hsa-miR-877-5p, hsa-miR-183-5p, hsa-miR-16-5p, hsa-miR-92b-3p, hsa-miR-149-5p, hsa-miR-34a-5p, hsa-miR-615-3p, hsa-miR-324-3p, hsa-miR-100-5p, hsa-miR-519d-3p, hsa-miR-23b-3p, hsa-miR-339-5p, hsa-miR-26b-5p, hsa-miR-1226-3p, hsa-miR-19b-3p, hsa-miR-519c-3p, hsa-miR-378a-3p, hsa-miR-433-3p, hsa-miR-23a-3p, hsa-miR-191-5p, hsa-miR-192-5p, hsa-miR-19a-3p, hsa-miR-7-5p,
hsa-miR-320a-3p, hsa-miR-708-5p, hsa-miR-93-5p, hsa-miR-124-3p, hsa-miR-125b-5p, hsa-miR-148b-3p, hsa-miR-373-3p, hsa-miR-335-5p, hsa-miR-215-5p

microRNA set: GO0043408 regulation of mapk cascade
